microRNA: mmu-miR-128-3p
Species: Mus musculus
Database: DIANA-TarBase v9

Targets supported by HITS-CLIP (1212):
1110002E22Rik 1110004F10Rik 1700066M21Rik 2410004B18Rik 6030458C11Rik Aak1 Abhd17c Abhd18 Abi1 Abi2 Abl2 Abr Abtb3 Acbd5 Acod1 Acsl1 Acsl3 Acsl4 Acvr1 Acvr2a Adam19 Adam4 Adamts1 Adamts5 Adamts6
Adcy7 Add1 Adgra2 Adora2b Adss1 Afap1 Afap1l2 Afdn Aff4 Aftph Agfg1 Agl Ago1 Agpat3 Agpat4 Agps Ahdc1 AI597479 Ajuba Akap10 Akap11 Akap13 Akap6 Akap9 Akirin1
Akt1 Alg9 Alpk3 Ambra1 Ammecr1 Amotl2 Angel2 Ank1 Ankib1 Ankmy2 Ankrd13c Ankrd17 Ankrd40 Ankrd50 Ankrd52 Ano10 Anp32a Anp32e Anpep Antxr2 Anxa5 Anxa6 Aopep Ap1ar Ap2a1
Ap3d1 Apaf1 Apc Appbp2 Aprt Araf Arel1 Arf1 Arfgef1 Arfgef2 Arhgap1 Arhgap23 Arhgap35 Arhgef11 Arhgef25 Arhgef40 Arhgef7 Arid1a Arid1b Arid5b Arih1 Arpc1a Arpc1b Arpp21 Ascc3
Ash1l Asxl1 Atad2b Ate1 Atf2 Atg2b Atl2 Atl3 Atp1a2 Atp2b1 Atp2b4 Atp5f1a Atp5f1d Atp6ap2 Atp7a Atp9b Atraid B4galt7 Bace1 Bach1 Bahd1 Baz1a Baz2a Baz2b Bbs2
BC005624 Bcl9l Bclaf1 Bcorl1 Bex3 Bicc1 Bicd2 Bin1 Birc6 Blm Bltp3b Bmi1 Bmp2k Bms1 Bpnt2 Braf Brd1 Brpf1 Brwd1 Brwd3 Bsdc1 Btg1 Btg2 Bysl Bzw2
C1galt1 Ca3 Cab39l Cacna1s Cacna2d1 Calu Camk2d Canx Cap1 Capn15 Capn2 Capza2 Cask Cav1 Cavin4 Cbx5 Ccar2 Ccdc6 Ccdc71 Ccdc93 Ccnj Ccnk Ccnt2 Cct4 Cct7
Cd28 Cd44 Cd47 Cdc25b Cdc27 Cdc42bpa Cdc42ep3 Cdk16 Cdk17 Cdk18 Cdk6 Cdk8 Cds2 Cemip2 Cep135 Cep350 Cep70 Cep85 Cggbp1 Chd1 Chd3 Chd4 Chd7 Chd8 Cherp
Chic1 Cinp Cisd3 Clcn5 Cldnd1 Clic1 Clk1 Clstn1 Cmtm3 Cnbp Cnot2 Cnot4 Cnot6 Cnot7 Cog4 Cog5 Col12a1 Col18a1 Col1a2 Col4a1 Col6a1 Copa Copg1 Coro1c Coro2b
Cox14 Cox17 Cpd Cpeb2 Cpeb3 Cpeb4 Cpne1 Cpne3 Crbn Creb1 Crebbp Crebrf Creld2 Cryab Crybg3 Csde1 Csf1 Csnk1d Csnk2b Cspg4 Csrp3 Ctcf Ctdp1 Ctdsp2 Ctdspl2
Ctnna1 Ctnnb1 Ctsb Ctsl Cttnbp2nl Cul5 Cxcl12 Cyc1 Cyfip1 D5Ertd579e Dab2ip Dars1 Dcaf12 Dcp1a Dcun1d4 Ddb1 Ddx17 Ddx21 Ddx23 Ddx3x Ddx46 Ddx50 Dedd Dennd2c Dennd5a
Dennd6a Des Dgkd Dhrs7 Dhx15 Dhx36 Dip2a Dip2c Dipk1a Dipk2a Disp1 Dlg1 Dll1 Dnaaf9 Dnajb1 Dnajc27 Dnajc5 Dock11 Dot1l Dpf2 Dpp8 Dpy19l4 Dpysl2 Dram2 Dse
Dst Dtna Dus1l Dusp5 Dusp8 Dync1h1 E130308A19Rik E2f3 E2f7 Ece1 Ech1 Ecm1 Edem2 Edem3 Eea1 Eeig1 Efna2 Efr3a Egr1 Ehbp1 Ehd3 Ehmt1 Eif1b Eif2s2 Eif3b
Eif4g1 Eif5b Elac2 Elf4 Ell2 Elovl1 Eml4 Eml6 Enox2 Enpp4 Ensa Ep300 Ep400 Epb41 Epb41l1 Epb41l2 Ephb2 Eprs1 Erap1 Ergic1 Ergic3 Erlec1 Esyt2 Etf1 Etnk1
Exoc4 Ext1 Eya1 Faf2 Fam13c Fam168b Fam171a2 Fam193a Fam20c Fam222b Fam91a1 Far1 Farp1 Fat1 Fat4 Fbln2 Fbn1 Fbxl20 Fbxl5 Fbxo3 Fbxw11 Fbxw7 Fem1b Fer Fermt2
Fhip1a Filip1 Fip1l1 Flii Flna Flnb Flnc Flot2 Fndc1 Fndc3b Folr2 Foxf2 Foxj3 Foxn3 Foxo1 Foxp1 Fryl Fstl1 Fubp1 Fzd6 Gaa Gadd45a Gadd45b Gadd45g Gak
Galnt2 Garre1 Gatad1 Gatad2a Gatad2b Gba1 Gdap2 Gdf11 Get4 Ggh Ggnbp2 Gla Glipr2 Glul Gm37240 Gm45713 Gnaq Gnas Gnpda2 Golga4 Golt1b Gpam Gpd2 Grem1 Grk5
Gspt1 Gstcd Gtf2a1 Gtf2i Gtf2ird1 H6pd Hace1 Haus6 Hbp1 Hcfc1 Hcfc2 Hdgf Hdlbp Heatr1 Heca Hectd1 Hecw2 Helz Herc1 Herc3 Hfe Hif1a Hif1an Hip1 Hipk1
Hivep2 Hjv Hk2 Hlx Hmbs Hnrnpa1 Hnrnpu Hoxc6 Hspa1b Hspa4l Hspa5 Hspg2 Hsph1 Hyal2 Hycc2 Hyou1 Iars1 Ibtk Ice1 Iffo2 Ift140 Igf2r Igfbp3 Ikbip Ikbke
Il10ra Il17b Il6st Impact Ing5 Inpp4b Inppl1 Ints3 Ints7 Ints8 Ip6k3 Ipo7 Iqgap1 Irf5 Ist1 Itga5 Itga6 Itga7 Itgav Itgb2 Itgb5 Itm2b Itsn2 Jade1 Jag1
Jag2 Jak1 Jam2 Jkamp Jmjd1c Jmy Jup Kansl1l Kat6b Kbtbd8 Kcnn4 Kctd11 Kdelr2 Kdelr3 Kdm3a Kdm5b Kdm5c Kdm7a Khsrp Kidins220 Kif1b Kif2c Kifap3 Kirrel1 Klf4
Klf6 Klhl2 Klhl20 Klhl25 Klhl30 Kmt2b Kmt2c Kmt2d Kmt5a Kmt5c Kpna3 Kremen1 Ksr1 Ktn1 L3mbtl2 Lama2 Lama5 Lamb1 Lamc1 Laptm4b Lbh Ldb1 Ldb3 Ldlr Lemd3
Lfng Lgr4 Lifr Lims1 Lin54 Lin7c Lmbrd2 Lmtk2 Lonrf1 Loxl1 Lpgat1 Lpin1 Lpin2 Lpp Lpxn Lrig3 Lrp1 Lrp4 Lrpprc Lrrc58 Lrrc8a Lss Ltbp1 Ltbp3 Ltbr
Luc7l M6pr Macf1 Maea Man1a Man2a1 Map2k1 Map2k3 Map2k7 Map4k4 Map4k5 Mapk14 Mapk8ip3 Marchf5 Marchf6 Marchf7 Mast4 Matr3 Mbip Mbnl1 Mcm4 Mcmbp Med12 Med13 Med13l
Med8 Medag Megf10 Megf8 Met Mex3d Mfhas1 Mfn1 Mfsd1 Mfsd11 Mga Mical3 Mideas Mief1 Mier3 Mindy2 Mink1 Mkln1 Mlec Mllt1 Mlxip Mmp15 Mocos Morc3 Mospd3
Mpv17l Mrpl12 Mrpl16 Mrpl9 Msl1 Mtch1 Mtmr12 Mtmr4 Mtmr6 Mtrex Musk Mxd1 Myh1 Myl12a Myl12b Myo10 Myo5a Myo9a Myom2 N4bp1 N4bp2l2 Naa25 Naa40 Naa50 Naa60
Naca Narf Nbeal1 Ncor1 Ndfip2 Ndrg2 Ndst1 Ndufb9 Ndufv1 Neb Nek6 Nemf Neurl1b Neurl4 Nf1 Nfat5 Nfatc3 Nfib Nfxl1 Ngdn Nhlrc3 Nhs Nid2 Nin Nipa2
Nkapd1 Nln Nme2 Nnt Nol3 Nono Notch1 Notch3 Npat Nr1d2 Nr6a1 Nrap Nrbf2 Nrp2 Nsd1 Nsd2 Nsd3 Nucks1 Nudcd1 Numb Nup98 Nxn Nxt2 Obscn Obsl1
Ogn Olfml2b Orc5 Osbp Osbpl11 Osbpl2 Otud6b P4ha2 Pacsin2 Paip2 Pak2 Pakap Pals2 Pank3 Parp1 Parva Parvb Paxip1 Pcgf2 Pcm1 Pcmtd1 Pcnp Pcnx1 Pde3a Pde3b
Pde5a Pdhx Pdlim1 Pdlim5 Pds5b Pdss2 Pdzd11 Pdzd2 Pdzrn3 Pea15a Pfkp Pgm1 Pgpep1 Phc3 Phf20 Phf6 Phlpp2 Pias4 Piezo1 Pigx Pik3ap1 Pik3ca Pisd Pitpna Pitpnb
Pkd2 Pkm Pkp4 Plagl2 Plbd2 Plcg2 Plekha3 Plekha8 Plekhm1 Plk1 Plk2 Plod1 Plod2 Plpp3 Plppr2 Plxna1 Plxna2 Pogz Pold3 Poldip2 Polr2a Polr3c Pon3 Popdc1 Postn
Pou2f1 Ppa1 Pparg Ppil4 Ppm1a Ppm1g Ppm1l Ppp1r11 Ppp1r9b Ppp2ca Ppp2cb Ppp2r2a Ppp2r3a Ppp6c Prdm2 Prdm4 Prkar1a Prkd3 Prpf8 Prrc2a Prrc2c Prune2 Psd3 Psen1 Psmb2
Psmd9 Ptafr Ptbp2 Ptdss2 Ptgfrn Ptpn3 Ptpn9 Ptprj Ptprk Pwwp2a Pxdn Qki Qser1 Rab2a Rab5c Rab6a Rab8b Rabep1 Rabgap1 Racgap1 Rad54l2 Ralgapb Ranbp2 Ranbp9 Rap1b
Rap2b Rapgef1 Rapgef2 Raph1 Rars1 Rasa1 Rasa3 Rb1cc1 Rbbp6 Rbbp7 Rbbp8 Rbl2 Rbm15 Rbm27 Rc3h1 Rcan2 Rce1 Rchy1 Rel Rere Resf1 Rest Retreg3 Rfx3 Rfx7
Rgs12 Rhog Rhot1 Ric1 Rif1 Rlim Rnd3 Rnf141 Rnf145 Rnf149 Rnf20 Rnf4 Rnmt Rpa1 Rpa2 Rpf1 Rpgrip1l Rpl22 Rpn2 Rps19bp1 Rps6ka5 Rrad Rragc Rreb1 Rrm2
Rtn4 Rwdd1 Ryr1 Sacm1l Sacs Samd4 Samd8 Samm50 Samtor Saraf Sbf1 Sc5d Scaf11 Scml4 Scyl1 Sdha Sec14l1 Sec16b Sec24c Sec61a1 Secisbp2l Selenof Selenop Sema3d Sema6a
Sema6d Sema7a Senp2 Septin10 Septin11 Septin8 Septin9 Setd2 Setd5 Sf3a1 Sf3b2 Sfrp1 Sgms1 Sgpp1 Sh2b3 Sh3bp5l Sh3d19 Sh3pxd2a Sh3rf1 Siah2 Siglec1 Sik3 Sipa1l2 Sipa1l3 Sirt1
Six4 Ski Slamf9 Slc10a3 Slc11a1 Slc20a1 Slc20a2 Slc25a3 Slc25a45 Slc26a2 Slc2a1 Slc30a1 Slc30a7 Slc33a1 Slc35a5 Slc35f5 Slc35h1 Slc36a4 Slc44a1 Slc4a7 Slc5a3 Slc6a17 Slc6a6 Slc6a8 Slc7a1
Slc7a11 Slc9a1 Slc9a6 Slfn5 Slk Smad3 Smad4 Smad7 Smarca2 Smarca4 Smarcal1 Smarcd1 Smc1a Smcr8 Smg1 Smg8 Snap29 Snn Snx12 Sobp Socs6 Sorbs2 Sos2 Sp1 Sp2
Specc1 Sppl3 Spred1 Spsb1 Sptbn1 Sqstm1 Srcap Srebf1 Srebf2 Srpra Srr Srsf3 Ssb Ssbp2 Ssbp3 Ssh1 Ssr3 Ssx2ip St8sia2 Stag1 Stag2 Stam Stambpl1 Stat1 Stim2
Stk17b Stk25 Stk35 Stk40 Ston2 Stt3b Suclg1 Suco Sulf1 Supt16 Supt5 Supt6 Suz12 Svil Syne1 Synpo2 Szrd1 Taf1 Taf1d Taf4 Taf6 Taf8 Tagln2 Tango2 Tatdn2
Tbc1d1 Tbc1d20 Tbc1d8 Tbl1xr1 Tbl3 Tcea3 Tcf25 Tcf4 Tenm3 Tent4b Tes Tet3 Tfrc Tgfb3 Tgfbr1 Tgm2 Thap12 Thbs1 Thra Tjp1 Tle3 Tlk1 Tlr3 Tm2d2 Tm9sf2
Tm9sf3 Tmbim1 Tmem106b Tmem123 Tmem131l Tmem170b Tmem185b Tmem231 Tmem33 Tmem43 Tmem59 Tmem9b Tmf1 Tmx4 Tnc Tnfaip2 Tnks Tnks2 Tnrc6a Tnrc6b Tnrc6c Tns3 Top1mt Topbp1 Tor1aip2
Tor1b Tpcn2 Tpp2 Tpr Trabd Traf3 Tram2 Trap1 Trappc8 Trim23 Trim24 Trim25 Trim26 Trim33 Trip12 Trir Trmt13 Trp53inp1 Trrap Tsc1 Tsc22d3 Ttc28 Ttc3 Ttn Ttyh3
Tusc3 Txnip Uap1l1 Uba1 Uba2 Ube2b Ube4a Ubfd1 Ubl3 Ubp1 Ubqln1 Ubr1 Ubr2 Ubxn2b Ubxn7 Uhmk1 Uhrf2 Uimc1 Ulk1 Urb1 Uri1 Usf3 Usp12 Usp15 Usp19
Usp22 Usp24 Usp28 Usp38 Usp7 Usp9x Utp15 Vangl2 Vav3 Vcl Vegfc Vgll3 Vps13b Vps26c Vps29 Wapl Wbp1l Wdr26 Wdr3 Wdr5 Wdr82 Whamm Wls Wnk1 Xaf1
Xirp2 Xpo7 Xrn2 Yes1 Yipf3 Yjefn3 Ylpm1 Ypel2 Ypel3 Zbed6 Zbtb1 Zbtb18 Zbtb20 Zbtb21 Zbtb33 Zbtb37 Zbtb41 Zbtb47 Zc2hc1a Zc3h12c Zcchc14 Zdhhc13 Zdhhc17 Zeb1 Zeb2
Zfand3 Zfhx4 Zfp1 Zfp142 Zfp148 Zfp207 Zfp236 Zfp318 Zfp322a Zfp36l1 Zfp385a Zfp386 Zfp395 Zfp462 Zfp512b Zfp516 Zfp518b Zfp568 Zfp597 Zfp62 Zfp638 Zfp639 Zfp652 Zfp710 Zfp746
Zfp748 Zfp788 Zfp871 Zfr Zhx1 Zhx2 Zhx3 Zmiz2 Zmym2 Zmynd11 Zswim4 Zswim8

Targets supported by HITS-CLIP, RNA-Seq (51):
Ap4e1, Apbb1ip, Arhgap32, Atad2, Bod1l, Bptf, Ccdc18, Cdc14b, Cenpe, Chd9, Elp2, Espl1, Fmod, Galnt10, Gen1, Gnptab, Gpnmb, Kmt2a, Lrrfip1, Mdm4, Mdn1, Mycbp2, Myo18a, Nav2, Nipbl,
Nktr, Notch2, Osmr, Parp14, Pdia4, Phip, Plekhh1, Pnisr, Prkag3, R3hdm1, Rab11fip1, Rasa2, Rbm5, Serinc2, Sltm, Son, Sorcs2, Tcirg1, Tmcc1, Top2a, Usp34, Xpo6, Zc3h6, Zfhx3, Zfp292,
Zfp759

Targets supported by HITS-CLIP, qCLASH (2):
Ccna2, Psmb4

Targets supported by RNA-Seq (801):
Plppr1, Kdm2b, Zfp983, Prc1, Phf20l1, Eno1, Slc38a6, Cpne7, Slc26a8, Pomt1, Ccdc77, Igf2, Emsy, Rsad2, Sned1, Epha7, Arrdc4, Lgr6, Tonsl, Zfp993, Scn3a, Neil3, Ctdspl, Cdkl5, Col7a1,
Dhfr, Zfp827, Irf6, Slc47a1, Rnft2, Brsk2, Fam133b, Ankrd12, Csrnp2, Trerf1, Cep112, Glrp1, Upf3b, Zfp825, Ankrd63, Nkapl, Tmc4, Ubb, Cfap141, Fbxo5, Gins3, Tmem44, Slc68a1, Gm4924, Tead3,
Akr1c19, Abca2, Platr25, Doc2g, Pcdh17, Gbp6, Rgl2, Tyms, Itga10, Gata3, Prr29, Hmgb2, Zcchc4, Zfp1008, Nat8l, Dnase1, Zc3h8, Gin1, Chrdl1, Slx1b, Aldh9a1, Nrxn3, Mettl3, Muc16, H2bc24,
Iigp1, Ppip5k1, Garnl3, Cma1, Prlr, Ncapd2, Apobec3, Mcpt4, Gpr19, Tnfrsf26, Cd274, Adh1, Tut4, Ccdc125, Dock2, Tra2a, Mmrn1, Ptch2, Clec1a, Pidd1, Rab7b, Syk, Zfp934, Usp54, Acrbp,
Tmem82, Herc6, Zfp41, Pfkfb4, Lime1, Gprasp2, Zup1, Fam177a2, Hmmr, Zmynd15, Zfp512, Elmod3, Aspm, Mns1, Phf21a, Bora, Mdc1, Ushbp1, Dusp11, Pcdhga11, Cspp1, Ccnf, Zfp950, Trim21, Cdc7,
Luc7l3, Cntnap1, Hspa12a, Col20a1, Chtf18, Kif11, Gm3248, Rapgef6, Lef1, Smc2, Tnni2, Zc3h11a, Abcc5, Plekha7, Plppr3, H2ac25, Gm49405, Traf1, Gstp2, Pcsk4, Slc29a2, Wdr97, Nipal2, Las1l, Rbm28,
Slc26a11, Colq, Lcn2, Hmgxb4, Nemp2, Tmem35b, Spice1, Phf24, Pold1, Pcdhgc5, Cep164, Nek3, Ciart, Ccdc112, Zfp867, Tstd2, Srek1, Ect2, Ovgp1, Cpap, Rbm25, Dna2, Slc25a27, Plcd3, Gon4l,
Rmi2, Gbp5, Zfp780b, Prdm10, Tgm4, Psat1, Or4c31, Cep192, Rnasel, Ubn2, Sap25, Thoc2l, Lipo3, Cdca2, 2310033P09Rik, Matn4, Smc4, Gbp2, Dffb, Cenpu, Primpol, Cttnbp2, Dus2, Noc3l, Igf2bp2,
Slc39a2, Banp, Ints6l, Zfp692, Prr15, Ybx2, Grip2, Kcnq4, Lgals4, Hsd17b7, Fmnl2, 9930111J21Rik2, Cyfip2, Pde9a, Hamp, Bub1, Arhgap18, Trpm6, Mettl16, Plac9, Mamdc4, Spag5, Irf7, Upf2, Lrrtm2,
Zfp932, Prg4, Pif1, Acin1, Ganc, Vill, Guca1b, Trappc14, Slc25a38, Cenpi, Trpc2, Gprasp1, Slc7a6, Mtmr1, Lyrm7, Ikzf1, Cyp4f17, Mcm6, Samd5, Rbm44, Sh3tc2, Dnah14, Spag1, Rexo5, Nr1h3,
Baz1b, Ints2, Clcnkb, Kcnab1, mt-Co2, Mfng, Ap3m2, Irx3, Pcdhga12, Clca4b, Ttc41, Zmym6, Insyn2a, Pde1b, Fbf1, Zfp641, Gm10033, Endov, Kntc1, Crocc, Dnase1l2, Nusap1, Zwilch, Rgs10, Baiap2l2,
Cdk5rap2, Tmem140, Zfp612, Knl1, Hpgds, Efhc1, Fra10ac1, Ppp1r3e, Klhl3, Adam1a, B3gnt2, Uba7, Stat2, 2610008E11Rik, Kit, Mks1, Elf3, A630089N07Rik, Cxcl9, Cenpl, Donson, Ttk, Zfp935, Cdh24, Kazald1,
Myo9b, Myo7a, Ddx11, Nbeal2, Tox3, Plxnb1, Naprt, Epb41l4b, Rab6b, Rubcn, Cubn, Runx1t1, Mis18bp1, Oas1a, Nckap5, Dock10, Gcfc2, Ublcp1, Trub1, Srgap3, Fcer1g, Pola1, Taf3, Pcdhga4, Dgke,
Mxd3, Eif2ak2, Ccdc82, Dlk1, Ccdc22, Prim1, Olfml2a, Trim12c, Pasd1, Itgb6, Tmem178, Adcyap1r1, Arhgap25, Alms1, Mib2, Prss53, Syt12, Ndc80, C1s1, Sbsn, Nipsnap1, Oas2, Cdh20, Tchh, Cdca7l,
Prtg, Zfp182, Fkbp2, Pcdhga6, Catsper2, Tagln3, Cfap45, Adgrl3, Wdr90, Igf2bp1, Ifi44, Zfp808, Plp1, Brd8, Usp11, Cwf19l2, Enpp6, Tmem265, Rps2, Irx4, Mertk, Plce1, Dapk1, Nipal4, Thap3,
Gal3st2, Serpinb6b, Sgo1, Chka, Zfp618, Letm2, Tbc1d4, Nfatc2, Tpsb2, Slc12a9, Prdm15, Ppox, 4931414P19Rik, Cdh6, Psmb8, Gbp3, Cdhr4, Clspn, Proser3, Rcsd1, Zswim9, B230217C12Rik, Wdr76, Ifih1, Prdm1,
Tmem25, Suv39h2, Nemp1, Xntrpc, Phactr1, Golgb1, 1700030K09Rik, Srgap2, Adar, Ankrd24, Nsmaf, Lig1, Nuf2, Fanca, Maf, Zfp442, Kifc5b, Tasor, Haus8, Kcnn1, Arhgef1, Gal3st2c, Trpc1, Kcnip2, Nav1,
Dipk1b, Cep57l1, Susd5, Arhgap11a, mt-Co1, Pcp4, Slx4ip, Scd4, Sox4, Amn1, Vars2, Sema5b, Scn10a, Rnf157, Atad5, Trnp1, Grin2d, Hey2, Acot4, Rpl30, Bst2, Nsg2, Abcb1b, Pole2, Gm10277,
Afmid, Hp1bp3, Gbp4, Otoa, Btnl9, Gsdmd, Gm3468, Kif4, Ppp1r9a, Apoa2, Wdhd1, Tk1, Tspoap1, Magi3, Ripor2, Accs, Sema3b, Dlg3, Zmat1, Cgas, Ccdc61, Paxbp1, Depdc1b, Cenph, Zcchc7,
Trpm7, Abcc10, Mettl1, Akap8l, Cyp4f16, Brd8dc, Ccdc34, Kif20b, Zranb3, Fam184a, Mmp17, Cpa3, Frmd4a, Ntrk2, Hirip3, Dusp23, Jpt2, Col9a1, H2ac24, Spc25, Mndal, Erc1, Cers4, Numa1, Slc9a5,
Rps6ka2, Reep1, Arrb2, Asap3, Cntrob, Zbtb40, Timp4, Oip5, Dmd, Caprin2, Hltf, Amotl1, Lsmem1, Syt7, Cdca3, Ppfibp2, Arrdc2, Bcl9, Oas1b, D2hgdh, Pbdc1, Nrp1, Cenpf, Ccdc24, Bbof1,
Mki67, Deup1, Cabp1, Pan2, Duxbl1, Cntrl, Ccl21a, Ophn1, Kctd14, Or51e1, Thoc2, Hid1, Tada2a, Gm8113, Ifit3, Slc4a3, Gm10406, Mcm10, Deptor, Incenp, Ca15, Hyi, Appl2, Pnpla7, Polh,
Gm17428, Six5, Zfp846, 2810408A11Rik, Arhgap33, Gm16867, Cda, Oasl2, Zdhhc23, Pcdhgb7, Ero1b, Bard1, Cxcl16, Ptpdc1, Coil, Fmo1, Ckap2l, Drd2, Kmt2e, Cx3cr1, Hmgcs2, Prdm5, Pou2f2, Aldh1l1, Hmgn2,
Mtss1, Dcdc2b, Sp4, Snx32, Asb14, Ttf2, Rbm10, Acad10, Gm49388, Slfn9, Comp, Flcn, Ankrd26, Sp100, Nmrk2, Tcf7l2, Cimip2a, Zfta, Zfp977, Zfp101, Zfp781a, Rxfp1, Brd10, Bmx, Angptl4,
Ankrd29, Unc13d, Exoc3l, Trabd2b, Pla2g4b, Lrrfip2, Zfp341, Gm7072, Nrip2, Parp12, Dnah7b, Cacng4, Ap4m1, Hmga1, Ankrd11, Sult1a1, Clca3a1, Efr3b, Syne2, Plcl2, Atr, E2f2, Saxo6, Crhr2, Carmil3,
Cntln, Smpd4, Kdm6a, Ddb2, Cadm1, Trim5, Naa16, Ube2t, Arhgef19, Muc6, Aldh1a1, Ankle1, Hmgxb3, Asb4, Xndc1, Abcc8, Scml2, Btrc, U2surp, Ska1, Gigyf2, Zmym3, Mterf4, Fancd2, Prpf40b,
Ncf2, Tmem222, Pot1b, Thbs4, Tia1, Synj2, Igflr1, 4833420G17Rik, Cep95, Egfl6, Mccc1, Gipr, Kif22, Ccdc191, Kctd16, Sorcs1, Srbd1, Pik3r6, Pole, Enkd1, Uba5, Cyp4f13, Tmem254, Amdhd2, Zgrf1,
Ddx60, Tedc1, Tgtp1, Nxf1, Psrc1, Ano1, Neil1, Pctp, H2-M5, Cfap96, Cep250, Ccdc163, Pycr1, Zcwpw1, Rfc2, Zfp14, Thnsl1, Hyal1, Tut1, Gm15446, Efcab5, Rsbn1, Hpgd, Plscr2, Fam167b,
Poli, Prodh, Cecr2, Cyp26a1, Gpatch3, Carns1, Deaf1, Cspg4b, Sfxn2, Prdm9, Rad51, Dgka, Trim12a, Lrrc45, Atp8b5, Ddhd1, Coro6, Nek1, Tedc2, Fam174c, H2-T23, Ifit1, Amt, Hjurp, Bub1b,
Hrk, Recql4, Ccdc62, H2-Q5, Timeless, Cplane1, Ctsf, Nav3, Slc25a19, Pkmyt1, 9430015G10Rik, Rtp4, Tap1, Capn12, Alox12, Esco2, Cc2d2a, Gbp8, Kri1, Septin2, Plekhn1, Pck2, Brca2, Kif23, Fign,
Arap2, Invs, Ang, Spta1, Arhgef39, Ankhd1, Kif15, Qtgal, Rmnd1, Ikzf2, Eps8l1, Gm3512, Arrb1, Ush1c, Ralgps2, Stmn1, Tec, Tpm3-rs7, Setbp1, Zfp113, Fam193b, Myo5c, Dgkz, Sfn, Yeats2,
Trim34a, Mroh7, Cchcr1, Acvr2b, Tbc1d31, Stil, Gtf3c2, Sfi1, Eri2, Sh2d4a, H2-Q7, Cacna1h, mt-Nd3, Tpgs2, Phldb2, Galnt15, Slc1a3, Card6, Cyp4b1, Srrm1, Pcdhgb4, Ccdc28b, Ddx55, Trim30a, Trim30d,
Mtf2

Targets supported by RNA-Seq, qCLASH (1):
Hdac1

Targets supported by qCLASH (12):
- Ccnb1 (cyclin B1)
- Gxylt1 (glucoside xylosyltransferase 1)
- Nek9 (NIMA (never in mitosis gene a)-related expressed kinase 9)
- Pde12 (phosphodiesterase 12)
- Plrg1 (pleiotropic regulator 1)
- Prkcb (protein kinase C, beta)
- Rac1 (Rac family small GTPase 1)
- Rpl18 (ribosomal protein L18)
- Sf3b4 (splicing factor 3b, subunit 4)
- Tgfbi (transforming growth factor, beta induced)
- Tmem38b (transmembrane protein 38B)
- Trmt5 (TRM5 tRNA methyltransferase 5)
